Organism: Mus musculus
Source: miEAA, miRWalk GO mature

microRNAs (2):
mmu-miR-124-3p, mmu-miR-34b-5p

microRNA set: GO0070053 thrombospondin receptor activity
